regulation of protein transport
Candida albicans SC5314, Gene Ontology annotations

Any process that modulates the frequency, rate or extent of the directed movement of a protein into, out of or within a cell, or between cells, by means of some agent such as a transporter or pore.

Identifier: GO:0051223
Parent terms: is a regulation of transport; is a regulation of establishment of protein localization
Regulates: regulates protein transport
Child terms with annotated genes: regulation of intracellular protein transport (11); regulation of Golgi to plasma membrane protein transport (1); regulation of protein secretion (2); positive regulation of protein transport (10); negative regulation of protein transport (3)
Aspect: biological process
Evidence codes: ISS sequence or structural similarity

Genes annotated directly (1):
- CHS7 (Chs7p): acts upstream of or within, ISS PMID:16079341

Further genes annotated to more specific terms (14):
BCY1 CAALFM_C702780WA CDC28 CDC42 CDC5 HNV1 HOG1 RAS1 RNA1 RSP5 SHA3 SKY1 SPF1 TPK2
